# protein localization to microtubule

Organism: Candidozyma auris
Source: Gene Ontology annotations
Aspect: biological process
Evidence codes: IEA electronic annotation

A process in which a protein is transported to, or maintained at, a microtubule.

Genes annotated directly (1):
- B9J08_003387: acts upstream of or within, IEA

Further genes annotated to more specific terms (1):
B9J08_000970

Identifier: GO:0035372
Synonyms: protein localisation to microtubule
Parent terms: is a protein localization to microtubule cytoskeleton
Child terms with annotated genes: protein localization to microtubule end (1); protein localization to cytoplasmic microtubule (1)
